Organism: Homo sapiens
Source: MSigDB 2026.2.Hs, GO biological process

Members (93):
- ABCA2 (ATP binding cassette subfamily A member 2)
- ADGRG6 (adhesion G protein-coupled receptor G6)
- ADORA2A (adenosine A2a receptor)
- AGER (advanced glycosylation end-product specific receptor)
- ANO1 (anoctamin 1)
- APP (amyloid beta precursor protein)
- ARHGEF10 (Rho guanine nucleotide exchange factor 10)
- B4GALT5 (beta-1,4-galactosyltransferase 5)
- B4GALT6 (beta-1,4-galactosyltransferase 6)
- C1QA (complement C1q A chain)
- C5AR1 (complement C5a receptor 1)
- CADM4 (cell adhesion molecule 4)
- CD9 (CD9 molecule)
- CDK6 (cyclin dependent kinase 6)
- CFH (complement factor H)
- CLU (clusterin)
- CNTF (ciliary neurotrophic factor)
- CNTN1 (contactin 1)
- CNTNAP1 (contactin associated protein 1)
- CSPG5 (chondroitin sulfate proteoglycan 5)
- DAG1 (dystroglycan 1)
- DICER1 (dicer 1, ribonuclease III)
- DLL1 (delta like canonical Notch ligand 1)
- EIF2B1 (eukaryotic translation initiation factor 2B subunit alpha)
- EIF2B2 (eukaryotic translation initiation factor 2B subunit beta)
- EIF2B3 (eukaryotic translation initiation factor 2B subunit gamma)
- EIF2B4 (eukaryotic translation initiation factor 2B subunit delta)
- EIF2B5 (eukaryotic translation initiation factor 2B subunit epsilon)
- ERBB2 (erb-b2 receptor tyrosine kinase 2)
- ERBB3 (erb-b2 receptor tyrosine kinase 3)
- FA2H (fatty acid 2-hydroxylase)
- FPR2 (formyl peptide receptor 2)
- GPM6B (glycoprotein M6B)
- GRB2 (growth factor receptor bound protein 2)
- GRN (granulin precursor)
- GSTP1 (glutathione S-transferase pi 1)
- HES5 (hes family bHLH transcription factor 5)
- HRAS (HRas proto-oncogene, GTPase)
- IFNG (interferon gamma)
- IFNGR1 (interferon gamma receptor 1)
- IL6 (interleukin 6)
- LDLR (low density lipoprotein receptor)
- LGI4 (leucine rich repeat LGI family member 4)
- LPAR1 (lysophosphatidic acid receptor 1)
- LRP1 (LDL receptor related protein 1)
- LYN (LYN proto-oncogene, Src family tyrosine kinase)
- MAG (myelin associated glycoprotein)
- MAP2K1 (mitogen-activated protein kinase kinase 1)
- MAPK1 (mitogen-activated protein kinase 1)
- MAPK3 (mitogen-activated protein kinase 3)
- MAPT (microtubule associated protein tau)
- MDK (midkine)
- MIOS (meiosis regulator for oocyte development)
- MIR142 (microRNA 142)
- MIR181B1 (microRNA 181b-1)
- MIR181C (microRNA 181c)
- MIR26A1 (microRNA 26a-1)
- MXRA8 (matrix remodeling associated 8)
- MYOC (myocilin)
- MYRF (myelin regulatory factor)
- NCMAP (non-compact myelin associated protein)
- NDRG1 (N-myc downstream regulated 1)
- NF1 (neurofibromin 1)
- NR1D1 (nuclear receptor subfamily 1 group D member 1)
- NRROS (negative regulator of reactive oxygen species)
- NSUN5 (NOP2/Sun RNA methyltransferase 5)
- OLIG1 (oligodendrocyte transcription factor 1)
- PALS1 (protein associated with LIN7 1, MAGUK p55 family member)
- PARD3 (par-3 family cell polarity regulator)
- PI4KA (phosphatidylinositol 4-kinase alpha)
- PICK1 (protein interacting with PRKCA 1)
- PLEC (plectin)
- PLP1 (proteolipid protein 1)
- PRX (periaxin)
- PSEN1 (presenilin 1)
- PTEN (phosphatase and tensin homolog)
- RAF1 (Raf-1 proto-oncogene, serine/threonine kinase)
- S100A9 (S100 calcium binding protein A9)
- SIRT2 (sirtuin 2)
- SKI (SKI proto-oncogene)
- SOD1 (superoxide dismutase 1)
- SOS1 (SOS Ras/Rac guanine nucleotide exchange factor 1)
- SOX10 (SRY-box transcription factor 10)
- SOX11 (SRY-box transcription factor 11)
- SOX4 (SRY-box transcription factor 4)
- TENM4 (teneurin transmembrane protein 4)
- TGFB1 (transforming growth factor beta 1)
- TLR2 (toll like receptor 2)
- TNF (tumor necrosis factor)
- TNFRSF1A (TNF receptor superfamily member 1A)
- TPPP (tubulin polymerization promoting protein)
- TREM2 (triggering receptor expressed on myeloid cells 2)
- TTBK1 (tau tubulin kinase 1)

Gene set: GOBP_GLIAL_CELL_DEVELOPMENT
glial cell development
Exact source: GO:0021782
